Relations of Homo sapiens NRL in curated interaction databases, through Pathway Commons

NRL interacts with CRX (BIND/BioGRID/HPRD) [PMID 9390516, 10887186, 25703721]; EDF1 (BioGRID) [PMID 16880509]; FIZ1 (BioGRID/HPRD) [PMID 12566383]; MAPK1 (BioGRID) [PMID 17653056]; MAPK14 (BioGRID) [PMID 17653056]; NR2E3 (BioGRID) [PMID 25703721]; OPTN (IntAct/BioGRID) [PMID 23956131].